microRNA set: Leukemia, Biphenotypic, Acute
Species: Homo sapiens
Database: miEAA, HMDD precursor

microRNAs (3):
- hsa-mir-125b-1
- hsa-mir-182
- hsa-mir-584
